HP_POSITIVE_INFECTIOUS_AGENT_TEST
Homo sapiens, MSigDB 2026.2.Hs, Human Phenotype Ontology

Positive infectious agent test. Any kind of test for an infectious agent in a specimen positive. []

Exact source: HP:0430030

Members (31):
CD27, CD28, CTPS1, DCLRE1C, DEF6, ELANE, FLT3LG, IKBKG, IKZF3, IL27RA, IL2RB, IRF1, IRF4, ITK, ITPR3, LAT, MAGT1, PDCD1, PGM3, PIK3CD, PIK3R1, PRKCD, RAG1, RAG2, REL,
STK4, TET2, TNFRSF9, TOM1, TPP2, TRAC
